helicobacter infections; metaplasia
Homo sapiens, Harmonizome dataset GAD Gene-Disease Associations

disease cluster belonging to disease group infection (Genetic Association Database)

Set type: disease
Association: gene-disease associations curated from genetic association studies
Measurement: genetic association by data aggregation from genome-wide association and other genetic association studies

Genes (9):
PTGS2 APC IL1B IL1RN TIMP2 IL10 MMP2 TIMP1 MMP9
